Progressive encephalopathy
Homo sapiens, DisGeNET, all sources

UMLS: C1838578
Class: Finding

Score 0.1 to 0.3 (14):
- CDKN2A (cyclin dependent kinase inhibitor 2A)
- MDM2 (MDM2 proto-oncogene)
- HTRA1 (HtrA serine peptidase 1)
- TBCE (tubulin folding cofactor E)
- TH (tyrosine hydroxylase)
- TP53 (tumor protein p53)
- SUCLA2 (succinate-CoA ligase ADP-forming subunit beta)
- WDR45 (WD repeat domain 45)
- CHEK2 (checkpoint kinase 2)
- TREX1 (three prime repair exonuclease 1)
- FRRS1L (ferric chelate reductase 1 like)
- BSCL2 (BSCL2 lipid droplet biogenesis associated, seipin)
- IRF2BPL (interferon regulatory factor 2 binding protein like)
- NADK2 (NAD kinase 2, mitochondrial)
